Organism: Arabidopsis thaliana
Source: Gene Ontology annotations
Aspect: cellular component
Evidence codes: IDA direct assay

Genes annotated directly (1):
- AT5G36290 (Uncharacterized protein family (UPF0016)): is active in, IDA PMID:35993897

GO term: Golgi trans cisterna membrane
The lipid bilayer surrounding any of the thin, flattened compartments that form the trans portion of the Golgi complex.
Identifier: GO:1990676
Synonyms: trans-Golgi cisterna membrane
Parent terms: is a Golgi cisterna membrane; part of Golgi trans cisterna
